Organism: Homo sapiens
Source: miEAA, miRBase Cluster precursor

microRNAs (2):
hsa-mir-130b hsa-mir-301b

microRNA set: chr22 21652981 21653385
